Organism: Drosophila melanogaster
Source: Alliance of Genome Resources disease annotations
Further genes annotated only to more specific terms: 795
Evidence codes: IEA electronic annotation

Associated genes (13):
- CG14618 (uncharacterized protein): implicated via orthology, IEA based on TRM10 (Sce)
- chico (chico): implicated, CEA (P{ry11}chico<1>) PMID:22342328; CEA (P{ry11}chico<1>|chico<flp147E>) PMID:22342328
- Dgk (Diacyl glycerol kinase): implicated, CEA (P{TRiP.JF03396}unspecified) PMID:30389349; CEA (P{GD6575}unspecified) PMID:30389349; CEA (M{UAS-Dgk.RF.G509D.V5}unspecified) PMID:30389349
- eIF2γ: implicated via orthology, IEA based on GCD11 (Sce)
- Fmr1 (Fragile X messenger ribonucleoprotein 1): implicated, CEA (Fmr1<3>) PMID:38655199
- Hex-A (Hexokinase A): implicated, CEA (P{GD9964}unspecified) PMID:33477627
- Hex-C (Hexokinase C): implicated, CEA (P{GD12378}unspecified) PMID:33477627
- InR (Insulin-like receptor): implicated, CEA (InR<E19>|InR<3T5>) PMID:32240709; CEA (InR<E19>|InR<3T5>) PMID:36781022; CEA (P{UAS-InR.A1325D}unspecified) PMID:29084810; 1 more
- Pi3K92E (Phosphatidylinositol 3-kinase 92E): implicated, CEA (Pi3K92E<A>|Pi3K92E<5W3>) PMID:32240709; CEA (P{KK102291}unspecified) PMID:35678366; CEA (P{GD11228}unspecified) PMID:35678366
- S6k (Ribosomal protein S6 kinase): implicated, CEA (P{PZ}S6k<07084>|S6k<l-1>) PMID:32240709; CEA (P{PZ}S6k<07084>|S6k<l-1>) PMID:36781022
- sei (seizure): implicated via orthology, IEA based on Kcnh6 (Mmu)
- Tl (Toll): implicated, CEA (P{UAS-Tl.10b.U}unspecified) PMID:29514084
- trbl (tribbles): implicated, CEA (P{UAS-FLAG-trbl.R141Q}unspecified) PMID:37083954; CEA (P{UAS-trbl.HA}unspecified) PMID:37083954; CEA (P{UAS-FLAG-trbl.R141Q}unspecified) PMID:29025897; 1 more

Disease: glucose metabolism disease
A carbohydrate metabolic disorder that is characterized by blood glucose levels which cannot be maintained within the normal range.
Identifier: DOID:4194
Synonyms: disorder of glucose metabolism; glucose metabolic disorder; glucose metabolic disorders; glucose metabolism disorder; glucose metabolism disorders
Parent terms: is a carbohydrate metabolic disorder
Child terms with annotated genes: triosephosphate isomerase deficiency (1); glucose transporter type 1 deficiency syndrome (3); Fanconi-Bickel syndrome (4); phosphoglycerate kinase 1 deficiency (2); prediabetes syndrome (23); hyperinsulinism (181); hyperglycemia (49); Glycosuria (2); diabetes mellitus (740); hypoglycemia (26)
